Gene set: MP_ABNORMAL_INHIBITORY_POSTSYNAPTIC_CURRENTS
Species: Mus musculus
Database: MSigDB 2026.2.Mm, Mammalian Phenotype Ontology
Description: defect in the size or duration of currents detected in postsynaptic cells when an inhibitory impulse arrives at the synapse causing hyperpolarization
Exact source: MP:0002945

Members (69):
- Ajap1 (adherens junction associated protein 1)
- Arhgef9 (CDC42 guanine nucleotide exchange factor 9)
- Baiap3 (BAI1-associated protein 3)
- Bdnf (brain derived neurotrophic factor)
- Bex3 (brain expressed X-linked 3)
- C1qa (complement component 1, q subcomponent, alpha polypeptide)
- Cacna1a (calcium channel, voltage-dependent, P/Q type, alpha 1A subunit)
- Cacna1b (calcium channel, voltage-dependent, N type, alpha 1B subunit)
- Camk4 (calcium/calmodulin-dependent protein kinase IV)
- Cc2d1a (coiled-coil and C2 domain containing 1A)
- Chrm1 (cholinergic receptor, muscarinic 1, CNS)
- Chrm3 (cholinergic receptor, muscarinic 3, cardiac)
- Chrna2 (cholinergic receptor nicotinic alpha 2 subunit)
- Chrna4 (cholinergic receptor, nicotinic, alpha polypeptide 4)
- Chrna9 (cholinergic receptor, nicotinic, alpha polypeptide 9)
- Clptm1 (cleft lip and palate associated transmembrane protein 1)
- Cnr1 (cannabinoid receptor 1)
- Cntnap4 (contactin associated protein-like 4)
- Cspg5 (chondroitin sulfate proteoglycan 5)
- Dagla (diacylglycerol lipase, alpha)
- Dcx (doublecortin)
- Dlx6os1 (distal-less homeobox 6, opposite strand 1)
- Dnm1 (dynamin 1)
- Doc2b (double C2, beta)
- Eif4ebp2 (eukaryotic translation initiation factor 4E binding protein 2)
- Erc2 (ELKS/RAB6-interacting/CAST family member 2)
- Fgf13 (fibroblast growth factor 13)
- Gabbr1 (gamma-aminobutyric acid type B receptor subunit 1)
- Gabbr2 (gamma-aminobutyric acid type B receptor subunit 2)
- Gabra1 (gamma-aminobutyric acid type A receptor subunit alpha 1)
- Gabra4 (gamma-aminobutyric acid type A receptor subunit alpha 4)
- Gabra5 (gamma-aminobutyric acid type A receptor subunit alpha 5)
- Gabrd (gamma-aminobutyric acid (GABA) A receptor, subunit delta)
- Gabrg2 (gamma-aminobutyric acid type A receptor, subunit gamma 2)
- Glra1 (glycine receptor, alpha 1 subunit)
- Glra2 (glycine receptor, alpha 2 subunit)
- Glra3 (glycine receptor, alpha 3 subunit)
- Gpr37 (G protein-coupled receptor 37)
- Gpr88 (G-protein coupled receptor 88)
- Grik1 (glutamate receptor, ionotropic, kainate 1)
- Il1rapl1 (interleukin 1 receptor accessory protein-like 1)
- Kcna1 (potassium voltage-gated channel, shaker-related subfamily, member 1)
- Kcna2 (potassium voltage-gated channel, shaker-related subfamily, member 2)
- Lepr (leptin receptor)
- Lhx6 (LIM homeobox protein 6)
- Nbea (neurobeachin)
- Nlgn3 (neuroligin 3)
- Nova2 (NOVA alternative splicing regulator 2)
- Nrxn2 (neurexin II)
- Pacsin1 (protein kinase C and casein kinase substrate in neurons 1)
- Pip5k1c (phosphatidylinositol-4-phosphate 5-kinase, type 1 gamma)
- Prnp (prion protein)
- Prrt2 (proline-rich transmembrane protein 2)
- Ptgs2 (prostaglandin-endoperoxide synthase 2)
- Rims1 (regulating synaptic membrane exocytosis 1)
- Slc32a1 (solute carrier family 32 (GABA vesicular transporter), member 1)
- Slc6a1 (solute carrier family 6 (neurotransmitter transporter, GABA), member 1)
- Slc6a3 (solute carrier family 6 (neurotransmitter transporter, dopamine), member 3)
- Slc6a5 (solute carrier family 6 (neurotransmitter transporter, glycine), member 5)
- Slc6a9 (solute carrier family 6 (neurotransmitter transporter, glycine), member 9)
- Snap91 (synaptosomal-associated protein 91)
- Sv2a (synaptic vesicle glycoprotein 2a)
- Syn1 (synapsin I)
- Syn3 (synapsin III)
- Syt1 (synaptotagmin I)
- Syt2 (synaptotagmin II)
- Tyrobp (TYRO protein tyrosine kinase binding protein)
- Vps54 (VPS54 GARP complex subunit)
- Zdhhc7 (zinc finger, DHHC domain containing 7)
